Pathway: Bivalirudin Action Pathway
Species: Homo sapiens
Database: SMPDB, Enrichment Map gene sets
Identifier: SMP0000277

Genes (20):
COL1A1, F10, F11, F12, F13A1, F13B, F2, F3, F5, F7, F8, F9, FGA, FGB, FGG, GGCX, KLKB1, PLAT, PLG, VKORC1
